Phenotype: abnormal skin development
Species: Mus musculus
Database: Mouse Genome Informatics, Mammalian Phenotype annotations of single-gene genotypes
Description: anomaly in the formation of the membranous protective covering of the body
Identifier: MP:0003941
Parent terms: is a abnormal skin morphology
Child terms with annotated genes: abnormal dermatome morphology (1); fetal bleb (5); delayed skin barrier formation (5)

Genes whose perturbation gives this phenotype (12):
- Abca12 (ATP-binding cassette, sub-family A member 12): Abca12<tm1Shzu>/Abca12<tm1Shzu> PMID:18632686; Abca12<el12>/Abca12<el12> PMID:18802465; Abca12<smsk>/Abca12<smsk> PMID:27551807
- Abhd5 (abhydrolase domain containing 5): Abhd5<tm1.1Rze>/Abhd5<tm1.1Rze> PMID:20023287
- Acer1 (alkaline ceramidase 1): Acer1<tm1(KOMP)Vlcg>/Acer1<tm1(KOMP)Vlcg> PMID:29056331
- Cers3 (ceramide synthase 3): Cers3<tm1.1Rsnd>/Cers3<tm1.1Rsnd> PMID:22038835
- Irf6 (interferon regulatory factor 6): Irf6<Gt(OST398253)Lex>/Irf6<Gt(OST398253)Lex> PMID:21918538; Irf6<tm1.1Bcsl>/Irf6<tm1.1Bcsl> PMID:21918538
- Lgr4 (leucine-rich repeat-containing G protein-coupled receptor 4): Lgr4<tm1.1(cre/ERT2)Npa>/Lgr4<tm1.1(cre/ERT2)Npa> PMID:24680895
- Mir205 (microRNA 205): Mir205<tm1.2Mtm>/Mir205<tm1.2Mtm> PMID:24116130
- Nin (ninein): Nin<tm1d(EUCOMM)Hmgu>/Nin<tm1d(EUCOMM)Hmgu> PMID:30923192
- Pnpla1 (patatin-like phospholipase domain containing 1): Pnpla1<tm1.1Fpwr>/Pnpla1<tm1.1Fpwr> PMID:27751867
- Trp63 (transformation related protein 63): Trp63<tm1Sin>/Trp63<tm1Sin> PMID:22274697; Trp63<tm3Aam>/Trp63<tm3Aam> PMID:23775923; Trp63<tm3.1Aam>/Trp63<tm3.1Aam> PMID:23775923; 1 more
- Vdr (vitamin D (1,25-dihydroxyvitamin D3) receptor): Vdr<tm1Ska>/Vdr<tm1Ska> PMID:11851870
- Zfp750 (zinc finger protein 750): Zfp750<tm1b(EUCOMM)Wtsi>/Zfp750<tm1b(EUCOMM)Wtsi> PMID:37115925

Further genes annotated to more specific terms (8):
Aldh3a2, Crim1, fh, Fras1, Frem2, Pdgfra, Tcf15, Tgm3
